Gene list: PMC11354614__F2
Species: Homo sapiens
Database: Harmonizome dataset PFOCR Pathway Figure Associations 2024
Description: Glucose and stress metabolism (Pathway Figure Optical Character Recognition, )
Study: PMC11354614
Link: https://pfocr.wikipathways.org/figures/PMC11354614__F2.html
Set type: pathway
Association: protein-pathway associations extracted from figures in published literature
Measurement: association by literature curation

Genes (53):
- CA14 (carbonic anhydrase 14)
- CA11 (carbonic anhydrase 11 (inactive))
- ENO1 (enolase 1)
- SOD1 (superoxide dismutase 1)
- CA10 (carbonic anhydrase 10 (inactive))
- TPI1 (triosephosphate isomerase 1)
- LDHB (lactate dehydrogenase B)
- MPST (mercaptopyruvate sulfurtransferase)
- ALDOA (aldolase, fructose-bisphosphate A)
- ANXA7 (annexin A7)
- HSPA8 (heat shock protein family A (Hsp70) member 8)
- ANXA13 (annexin A13)
- GYS1 (glycogen synthase 1)
- PFKM (phosphofructokinase, muscle)
- DDT (D-dopachrome tautomerase)
- CA3 (carbonic anhydrase 3)
- PGK1 (phosphoglycerate kinase 1)
- ANXA6 (annexin A6)
- PGM1 (phosphoglucomutase 1)
- LDHA (lactate dehydrogenase A)
- CA12 (carbonic anhydrase 12)
- AGL (amylo-alpha-1,6-glucosidase and 4-alpha-glucanotransferase)
- PYGM (glycogen phosphorylase, muscle associated)
- HSPB1 (heat shock protein family B (small) member 1)
- ANXA11 (annexin A11)
- CAND2 (cullin associated and neddylation dissociated 2 (putative))
- ANXA9 (annexin A9)
- CA6 (carbonic anhydrase 6)
- GLO1 (glyoxalase I)
- CA7 (carbonic anhydrase 7)
- ANXA10 (annexin A10)
- CA13 (carbonic anhydrase 13)
- HSP90AB1 (heat shock protein 90 alpha family class B member 1)
- PRDX3 (peroxiredoxin 3)
- CA8 (carbonic anhydrase 8 (inactive))
- TRIM72 (tripartite motif containing 72)
- GAPDH (glyceraldehyde-3-phosphate dehydrogenase)
- CA4 (carbonic anhydrase 4)
- USP5 (ubiquitin specific peptidase 5)
- PRDX5 (peroxiredoxin 5)
- ANXA8 (annexin A8)
- PGAM2 (phosphoglycerate mutase 2)
- HSPB6 (heat shock protein family B (small) member 6)
- PKM (pyruvate kinase M1/2)
- CRYAB (crystallin alpha B)
- CA9 (carbonic anhydrase 9)
- SOD2 (superoxide dismutase 2)
- GPI (glucose-6-phosphate isomerase)
- GPX1 (glutathione peroxidase 1)
- NNT (nicotinamide nucleotide transhydrogenase)
- HSPE1 (heat shock protein family E (Hsp10) member 1)
- PARK7 (Parkinsonism associated deglycase)
- ENO3 (enolase 3)
